# male somatic sex determination

Organism: Caenorhabditis elegans
Source: Gene Ontology annotations
Aspect: biological process
Evidence codes: IMP mutant phenotype

The determination of sex and sexual phenotypes in a male organism's soma.

Genes annotated directly (3):
- fem-1 (Sex-determining protein fem-1): involved in, IMP PMID:6541600
- fem-3 (Sex-determination protein fem-3): involved in, IMP PMID:12477393
- cul-2 (Cullin-2): involved in, IMP PMID:17609115

Identifier: GO:0019102
Parent terms: is a somatic sex determination; is a male sex determination
